# ABpraappp

Organism: Caenorhabditis elegans
Source: Alliance of Genome Resources curated wild-type expression

embryonic cell

Genes expressed here (5):
- egl-18 (Putative transcription factor egl-18): (Nematoda Life Stage, in situ reporter) PMID:11532911
- elt-6 (Transcription factor elt-6): (Nematoda Life Stage, in situ reporter) PMID:11532911
- hlh-2 (Helix-loop-helix protein hlh-2): (Nematoda Life Stage, immunohistochemistry) PMID:9187144
- ten-1 (EGF-like domain-containing protein;Teneurin-1;Tox-GHH domain-containing protein): (Nematoda Life Stage, in situ reporter) PMID:15936327
- pes-1 (Forkhead box protein pes-1): (Nematoda Life Stage, in situ reporter) PMID:8162851

Identifier: WBbt:0006270
Parent terms: is a embryonic cell
